hydroxymethylglutaryl-CoA hydrolase activity
Caenorhabditis elegans, Gene Ontology annotations

Catalysis of the reaction: (S)-3-hydroxy-3-methylglutaryl-CoA + H2O = 3-hydroxy-3-methylglutarate + CoA + H+.

Identifier: GO:0047994
Parent terms: is a acyl-CoA hydrolase activity
Aspect: molecular function
Evidence codes: IDA direct assay

Genes annotated directly (1):
- ndx-8 (Peroxisomal coenzyme A diphosphatase ndx-8): enables, IDA PMID:11943069
